Organism: Homo sapiens
Source: Harmonizome dataset DisGeNET Gene-Phenotype Associations
Set type: phenotype
Association: gene-phenotype associations curated from genetic association studies
Measurement: genetic association by data aggregation from genome-wide association and other genetic association studies

Genes (8):
GRIN2A, INPP5D, MFSD2A, NR1I2, SARDH, SIRPA, SRL, TTPA

Gene list: Cluttering
Link: https://www.disgenet.org/browser/0/1/0/C0009090
